# congenital afibrinogenemia

Organism: Danio rerio
Source: Alliance of Genome Resources disease annotations
Evidence codes: IEA electronic annotation; TAS traceable author statement

A blood coagulation disease that is characterized by an impaired blood clotting resulting from a lack deficiency of a the fibrinogen protein (coagulation factor I).

Associated genes (3):
- fga (fibrinogen alpha chain): implicated, TAS (ug701) PMID:24553182; TAS (ug702) PMID:24553182; TAS (ug703) PMID:24553182 | implicated via orthology, IEA based on FGA (Hsa)
- fgg (fibrinogen gamma chain): implicated via orthology, IEA based on FGG (Hsa), Fgg (Mmu)
- fgb (fibrinogen beta chain): implicated via orthology, IEA based on FGB (Hsa)

Identifier: DOID:2236
Synonyms: afibrinogenemia; AFIBRINOGENEMIA, CONGENITAL; afibrinogenemias; Congenital Afibrinogenaemia; Congenital Afibrinogenaemias; Congenital Afibrinogenemias
Parent terms: is a autosomal recessive disease; is a physical disorder; is a hemorrhagic disease; is a Inherited Blood Coagulation Disease; is a Coagulation Protein Disorders
